Immunoglobulins
Homo sapiens, Enrichr library PhenGenI Association 2021

Set type: genes mapped to variants associated with a trait
Resource: https://www.ncbi.nlm.nih.gov/gap/phegeni

Genes (490):
MGMT, EYS, CRBN, NMTRV-TAC1-1, TPO, SNTG1, ABCB9, RPL30P3, RPL39P30, ANGPT1, GNA14, ZNF385D, TCF15, ETS1, WFDC12, PTGFR, TBX21, MAGI1, NPSR1, LRRC4C, HLA-C, ASS1P11, MED13L, MEF2B, FICD,
CDH13, CYFIP2, GNAQ, IRF2BP2, PTBP1P, MUPP, HLA-DMA, LAMB1, BDP1P, RNA5SP349, LUZP2, RPL7P47, SPMIP7, ARMC3, PGBD3P1, RPE65, CMKLR1, SNORA62, NMNAT1P1, KIAA0232, MIR4418, LOC401478, LINC00709, LINC01163, SBF1,
SLC8A3, HLA-DQA2, MPRIP, SYF2, PHB2P1, RNA5SP484, EFCAB11, POM121L12, HMGN1P16, HOXD3, CDK18, ETV6, LINC00895, KLHL29, MEGF10, MTFR1, FUNDC2P2, PLD5, SMYD1, SGCZ, MTCO3P1, KCTD9P6, ABI3, AUTS2, RPL35AP19,
GAPDHP29, RPL32P14, KIRREL3-AS3, GRM3, MIR4472-1, MAGEL2, PRKG1, TRIM5, GFRA1, CHD9, CACNA1E, RPL34P23, PARVB, NACAP2, ACO1, NSMAF, ELF2P4, LOC101927907, HNRNPA1P71, RAP1BP2, CCDC40, BRD2, HTR1E, PISRT1, LINC01029,
SYT9, CMTM8, TLR4, MIR548P, RYR2, BORCS8-MEF2B, UBA52P7, WNT4, RPS26P30, TRC-GCA5-1, DNM1P46, MIR548H3, BANF2, GRID2, PTPRT, HUNK, SLC22A5, RPL13AP13, RNGTT, MRGPRX2, YAP1P1, SNTB1, RPLP2P2, PXDN, PRRT1,
LINC01214, TRIM6-TRIM34, DOCK2, ST6GAL1, HSPD1P22, ANKRD55, NRG3, PCTP, MIR548AB, WRN, NPM1P10, LINC01342, SMARCE1P1, CHORDC2P, TRPS1, LINC00681, SETD3, NPIPA8, SUMF1, PI3, PNPT1, ADRA1D, LRRTM4, LYG2, SLC46A2,
HSP90AB2P, BLOC1S4, DEPDC1, KMT5B, TMED7, OLFM1, SHQ1, MON2, NKAIN2, LOC100132731, MIR4462, PRKN, MTSS1, GLI3, ALKBH8, TDRP, LINC00395, RNA5SP87, RALGAPA2, GOLGA5, SORBS1, FCN1, RPL7L1P13, ST6GALNAC2P1, MARCHF11,
POU6F2, TARBP1, SLC25A48, BCL11B, DPP6, EMC9, CDRT15P1, CASC9, USH2A, GTF3AP4, EFCAB6, CIBAR1-DT, HLA-DOA, RPL5P31, CDH22, CASC16, CACNA1I, THSD7A, CEP170B, SKI, MIR6125, RGS18, ANKRD34C-AS1, SKIC2, IGFBP7,
MDGA1, PRKD1, LBR, STAB2, TRDN, RPL32P28, RPL21P16, NCR3, B4GALT1, RPL23AP33, RAB3C, SMLR1, LGMN, TMEM132D, RYBP, GPR139, TRQ-TTG9-1, SOCS3, LOC102724404, FKBPL, GUSBP8, SPATA31D5P, TEK, NAA50, RBM48P1,
BPESC1, EFR3A, ACTBP8, ADAMTS17, RARB, LOC101927484, ANKFN1, FBXL17, TMEM106B, PTHLH, PROX2, FMNL2, BEND7, VENTXP7, LPO, PLCG2, RPL36AP21, DYRK1A, FAM90A27P, CLSTN3, PDE7A, ITGB3, LRP1B, PSAT1P3, SEPHS1,
NPM1P11, FAM81B, CCDC91, IGF2BP3, MIR4425, LINC02906, THA1P, TPT1P9, PTPRR, LOC100132735, UMODL1, MIR4708, CHD2, RPL21P42, MGAT3, ZNF407, PNOC, INTU, FOXP1, ALDH1L2, MIR5692C1, OLIG2, PRDM11, PRICKLE2, KATNBL1P4,
TMSB4XP8, PHYH, ASS1P12, CNN1, MIR4756, EGF, CLCA3P, RALY, LINC01122, GPR85, FGF4, CLRN1-AS1, RPL18P7, EIF2B4, PTGR3, FLCN, TRAM1L1, SNORD48, LINC00243, CTIF, HRH1, RPL39P10, RANBP3L, UQCRHP1, MAFB,
VN1R57P, LOC101929447, STARP1, MINAR1, CPM, MIR1202, ARHGAP29, SAMD5, PIGPP3, LINC00836, MAPKAPK5P1, DNAL4, SNHG32, MRGPRX1, KIF2A, RPL7P18, CADPS, ASAP2, C13orf42, MOBP, USF3, GPM6A, ATF6, CNTNAP2, EIF4BP3,
RNA5SP178, RMST, EPCIP, GTSCR1, MKRN3, CACNB1, ANO2, LINC00092, RECK, EPB41L2, RPL7AP12, CYP24A1, CYCSP29, RNA5SP181, MIR4268, BACH2, ZNF815P, DNER, RPSAP11, DNASE2B, VN1R4, FRY, NRBF2, RPS9P3, LINGO2,
EPAS1, SNORD3P3, TENM3, ARHGAP24, TTLL2, ABCC6, LOC101928964, LOC101929710, RPL7P4, FLJ31104, ADGRL4, EFEMP1, NACAP9, MDGA2, SLC26A3, REXO2, GPR158, TRIM6, MX1, LRRC19, RPS20P3, RPL23AP52, TSC22D2, HSP90AB7P, NDUFA5P9,
TENT2, MAPRE1P1, ELL2, RELL1, CSNK2A1, CPNE8, RNU7-51P, ZNF804B, SAMTOR, MYL4, PLCH1, RPS19P4, MTERF1, CHRM3, GTF2A1, HLA-DQB2, FRK, CBLN2, HAUS6P1, NXPE1, TAF3, CPSF6, SLC16A7, FOXL1, TRMT9B,
HLA-DMB, TBC1D14, SPINK13, TMEM182, HNRNPA3P5, RNY4P22, PIK3AP1, CDCA4P2, LACTB2-AS1, SYNGR1, ROBO2, REC114, PEX5, MIR6731, CCDC59, CDO1, FGF3, LYG1, TOPAZ1, SMARCB1, RPL23P3, NIPA2P1, CSMD1, RNA5SP156, VPS13C,
FOXP2, SHISA6, LOC101930452, AGR2, MARK2P11, PRICKLE2-AS3, LINC00276, ABCF2, EPHA4, TMCO5B, PTGER3, MIR1302-7, SNX5, HNRNPA1P46, JAKMIP1, CNTN1, SLC38A10, ADCY8, ELMO1, KCNIP4, RNA5SP94, CRISPLD1, VAV2, HCG27, MDC1,
MSNP1, BSX, DNAH10, LINC00469, ERICH1, RNA5SP287, TMEM255B, OSBPL7, SEPTIN5, RPL36AP40, DNAJA1P4, LOC100506258, HMGB1P47, SMYD2, COL19A1, ACTG1P24, CD207, SNORD43, TAB1, EGR2, HACE1, ARID5B, ZBED1P1, GPRC5B, SLIT1,
NPSR1-AS1, CEP131, TMEM200A, IKZF1, PDSS2, ITGA11, TMEM215, SCUBE1, LINC02877, RTCB, ZNF423, TP53I11, HAVCR1P2, CDH10, CNTNAP5
